# Smooth muscle cell-derived intermediate cell, Artery

Organism: Mus musculus
Source: CellMarker 2.0
Tissue: Artery
Condition: normal

Marker genes (3):
- Ly6a (lymphocyte antigen 6 family member A): experiment (PMID 32962412)
- Ly6c1 (lymphocyte antigen 6 family member C1): experiment (PMID 32962412)
- Vcam1 (vascular cell adhesion molecule 1): experiment (PMID 32962412)

Papers: Single-Cell Genomics Reveals a Novel Cell State During Smooth Muscle Cell Phenotypic Switching and Potential Therapeutic Targets for Atherosclerosis in Mouse and Human. Circulation 2020 (PMID 32962412)
